# blepharitis

Organism: Mus musculus (genes given as human orthologs)
Source: Harmonizome dataset MPO Gene-Phenotype Associations
Set type: phenotype
Association: gene-phenotype associations from phenotyping studies of knockout mice
Measurement: association by various assays depending on phenotype

An eyelid disease that is characterized by often chronic inflammation of the eyelid, generally the part where eyelashes grow. (Human Disease Ontology, DOID_9423)

Genes (14):
- EDA (ectodysplasin A)
- FOXN1 (forkhead box N1)
- FOXP3 (forkhead box P3)
- KMT2E (lysine methyltransferase 2E (inactive))
- NFKBIZ (NFKB inhibitor zeta)
- ORAI1 (ORAI calcium release-activated calcium modulator 1)
- PPIA (peptidylprolyl isomerase A)
- PSIP1 (PC4 and SRSF1 interacting protein 1)
- RAD23B (RAD23 nucleotide excision repair protein B)
- ROCK1 (Rho associated coiled-coil containing protein kinase 1)
- SH3BP2 (SH3 domain binding protein 2)
- SNAI2 (snail family transcriptional repressor 2)
- TMEM79 (transmembrane protein 79)
- TRAF3IP2 (TRAF3 interacting protein 2)

Link: http://www.informatics.jax.org/searches/Phat.cgi?id=MP:0005251
